GO term: oxidoreductase activity, acting on NAD(P)H, quinone or similar compound as acceptor
Species: Gallus gallus
Database: Gene Ontology annotations
Description: Catalysis of an oxidation-reduction (redox) reaction in which NADH or NADPH acts as a hydrogen or electron donor and reduces a quinone or a similar acceptor molecule.
Identifier: GO:0016655
Parent terms: is a oxidoreductase activity, acting on NAD(P)H
Child terms with annotated genes: NAD(P)H dehydrogenase (quinone) activity (4); quinone reductase (NADPH) activity (4); NADH dehydrogenase (ubiquinone) activity (17)
Aspect: molecular function
Evidence codes: IDA direct assay; IEA electronic annotation

Genes annotated directly (3):
- AIFM2 (apoptosis inducing factor, mitochondria associated 2): enables, IDA PMID:37739943; IEA
- CBR3 (carbonyl reductase 3): enables, IEA
- DCXR (dicarbonyl and L-xylulose reductase): enables, IEA

Further genes annotated to more specific terms (24):
- NDUFV1 (NADH:ubiquinone oxidoreductase core subunit V1)
- ND2 (NADH dehydrogenase subunit 2)
- TP53I3 (tumor protein p53 inducible protein 3)
- NDUFS1 (NADH:ubiquinone oxidoreductase core subunit S1)
- MT-ND5
- MT-ND6
- RTN4IP1 (reticulon 4 interacting protein 1)
- MT-ND3
- NDUFS2 (NADH:ubiquinone oxidoreductase core subunit S2)
- VAT1 (vesicle amine transport 1)
- NQO1 (NAD(P)H quinone dehydrogenase 1)
- ND5 (NADH dehydrogenase subunit 5)
- NDUFV2 (NADH:ubiquinone oxidoreductase core subunit V2)
- NDUFA10 (NADH:ubiquinone oxidoreductase subunit A10)
- CRYZ (crystallin zeta)
- VAT1L (vesicle amine transport 1 like)
- NDUFS8 (NADH:ubiquinone oxidoreductase core subunit S8)
- MT-ND1
- MT-ND2
- NDUFS7 (NADH:ubiquinone oxidoreductase core subunit S7)
- NQO2 (NAD(P)H quinone dehydrogenase 2)
- NDUFS3 (NADH:ubiquinone oxidoreductase core subunit S3)
- MT-ND4L
- MT-ND4
